# KU-57788

Organism: Homo sapiens
Source: Probes & Drugs

Targets (9):
- PIK3CA (phosphatidylinositol-4,5-bisphosphate 3-kinase catalytic subunit alpha): biochemical pActivity 6.89
- PIK3CD (phosphatidylinositol-4,5-bisphosphate 3-kinase catalytic subunit delta): biochemical pActivity 7.52
- PIK3CG (phosphatidylinositol-4,5-bisphosphate 3-kinase catalytic subunit gamma): biochemical pActivity 6.66
- KCNH2 (potassium voltage-gated channel subfamily H member 2): cellular pActivity 4.85
- PRKDC (protein kinase, DNA-activated, catalytic subunit): inhibitor; biochemical pActivity 7.85; cellular pActivity 7.52
- PIK3CB (phosphatidylinositol-4,5-bisphosphate 3-kinase catalytic subunit beta): biochemical pActivity 7.8
- BRD4 (bromodomain containing 4): biochemical pActivity 6.0
- BRDT (bromodomain testis associated): biochemical pActivity 5.46
- MTOR (mechanistic target of rapamycin kinase): biochemical pActivity 5.7
